Organism: Caenorhabditis elegans
Source: Gene Ontology annotations
Aspect: molecular function
Evidence codes: IBA biological aspect of ancestor

Genes annotated directly (2):
- zipt-15 (Zinc transporter ZIP8): enables, IBA
- zipt-16 (Zrt (ZRT), Irt- (IRT-) like Protein Transporter): enables, IBA

Further genes annotated to more specific terms (1):
- abts-1 (Anion exchange protein)

GO term: monoatomic cation:bicarbonate symporter activity
Enables the transfer of a solute or solutes from one side of a membrane to the other according to the reaction: monoatomic cation(out) + HCO3-(out) = monoatomic cation(in) + HCO3-(in).
Identifier: GO:0140410
Synonyms: monoatomic cation:hydrogencarbonate symporter activity
Parent terms: is a bicarbonate transmembrane transporter activity; is a solute:monoatomic cation symporter activity
Child terms with annotated genes: sodium:bicarbonate symporter activity (1)
